Set: HP_ABNORMAL_ABDOMINAL_AORTA_BRANCH_ARTERY_MORPHOLOGY
Species: Homo sapiens
Database: MSigDB 2026.2.Hs, Human Phenotype Ontology
Description: Abnormal abdominal aorta branch artery morphology. A structural anomaly of an artery that originates from the abdominal aorta. [PMID:39350866]
Exact source: HP:0020317

Members (36):
ABCC6 ABCG5 ABCG8 ADA2 ALG9 APOB COL5A1 ELN EMILIN1 ENG ENPP1 FIG4 GEMIN4 HLA-B IFT140 IL12B IPO8 JAG1 KIF1B LDLR LDLRAP1 MAX MLX MLXIPL NF1
NT5E PCSK9 PNPLA2 POU3F4 RET STAT1 TGFBR2 TMEM127 VAC14 VHL YY1AP1
